microRNA set: phototransduction, visible light (GO:0007603)
Species: Homo sapiens
Database: miEAA, GO Annotations indirect mature

microRNAs (86):
- hsa-let-7a-2-3p
- hsa-let-7c-3p
- hsa-let-7g-3p
- hsa-miR-103a-3p
- hsa-miR-103b
- hsa-miR-107
- hsa-miR-1206
- hsa-miR-1268a
- hsa-miR-1268b
- hsa-miR-128-3p
- hsa-miR-129-5p
- hsa-miR-142-3p
- hsa-miR-146a-5p
- hsa-miR-15a-5p
- hsa-miR-15b-5p
- hsa-miR-16-5p
- hsa-miR-1910-3p
- hsa-miR-195-5p
- hsa-miR-21-5p
- hsa-miR-214-5p
- hsa-miR-224-5p
- hsa-miR-24-3p
- hsa-miR-25-3p
- hsa-miR-3130-3p
- hsa-miR-3197
- hsa-miR-32-5p
- hsa-miR-335-5p
- hsa-miR-3613-3p
- hsa-miR-3622a-3p
- hsa-miR-3622b-3p
- hsa-miR-363-3p
- hsa-miR-3658
- hsa-miR-367-3p
- hsa-miR-3714
- hsa-miR-376a-3p
- hsa-miR-376b-3p
- hsa-miR-383-3p
- hsa-miR-3922-5p
- hsa-miR-424-5p
- hsa-miR-4284
- hsa-miR-4310
- hsa-miR-4486
- hsa-miR-4505
- hsa-miR-4511
- hsa-miR-4524a-5p
- hsa-miR-4524b-5p
- hsa-miR-4649-3p
- hsa-miR-4662a-5p
- hsa-miR-4668-3p
- hsa-miR-4716-5p
- hsa-miR-4753-5p
- hsa-miR-4775
- hsa-miR-493-5p
- hsa-miR-497-5p
- hsa-miR-500a-5p
- hsa-miR-501-5p
- hsa-miR-503-5p
- hsa-miR-513b-5p
- hsa-miR-544b
- hsa-miR-548an
- hsa-miR-548b-3p
- hsa-miR-5579-3p
- hsa-miR-5589-3p
- hsa-miR-5787
- hsa-miR-585-3p
- hsa-miR-590-3p
- hsa-miR-646
- hsa-miR-6511a-5p
- hsa-miR-6514-3p
- hsa-miR-653-5p
- hsa-miR-6765-3p
- hsa-miR-6765-5p
- hsa-miR-6811-3p
- hsa-miR-6821-5p
- hsa-miR-6838-5p
- hsa-miR-6847-3p
- hsa-miR-6853-3p
- hsa-miR-6885-3p
- hsa-miR-7157-5p
- hsa-miR-7160-5p
- hsa-miR-7162-3p
- hsa-miR-767-5p
- hsa-miR-7977
- hsa-miR-873-5p
- hsa-miR-92a-3p
- hsa-miR-92b-3p
